Disease: Atelosteogenesis Type 1
Species: Rattus norvegicus
Database: Rat Genome Database disease ontology annotations
Identifier: DOID:9001383
Synonyms: AO1; AOI; atelosteogenesis type I; giant cell chondrodysplasia; spondylohumerofemoral hypoplasia
Parent terms: is a atelosteogenesis
Evidence codes: ISO sequence orthology

Genes annotated directly (1):
- Flnb (filamin B): ISO from OMIM; ISO from CTD PMID:14991055; ISO from ClinVar PMID:16752402
